Organism: Homo sapiens
Source: Probes & Drugs

Targets (4):
- DRD1 (dopamine receptor D1): biochemical pActivity 4.85
- DRD2 (dopamine receptor D2): cellular pActivity 5.19
- DRD3 (dopamine receptor D3): cellular pActivity 5.1
- DRD4 (dopamine receptor D4): cellular pActivity 6.03

Compound: PD179520
